Organism: Schizosaccharomyces pombe
Source: Gene Ontology annotations
Aspect: molecular function
Evidence codes: TAS traceable author statement

Genes annotated directly (1):
- pmr1 (P-type calcium transport ATPase Pmr1): enables, TAS PMID:14723709

GO term: ABC-type manganese transporter activity
Enables the transfer of a solute or solutes from one side of a membrane to the other according to the reaction: ATP + H2O + Mn2+(out) = ADP + phosphate + Mn2+(in).
Identifier: GO:0015410
Synonyms: ATP-dependent manganese transmembrane transporter activity
Parent terms: is a manganese ion transmembrane transporter activity; is a ATPase-coupled monoatomic cation transmembrane transporter activity; is a ABC-type transporter activity
